Guillain-Barre syndrome
Xenopus laevis, Alliance of Genome Resources disease annotations

An autoimmune disease of peripheral nervous system that causes body's immune system to attack part of the peripheral nervous system.

Identifier: DOID:12842
Synonyms: acute autoimmune neuropathies; Acute Autoimmune Neuropathy; Acute Infectious Polyneuritis; acute infective polyneuritis; Acute Inflammatory Demyelinating Polyradiculoneuropathy; acute inflammatory demyelinating polyradiculopathy
Parent terms: is a autoimmune disease of peripheral nervous system; is a syndrome; is a polyradiculoneuropathy
Evidence codes: IEA electronic annotation

Associated genes (10):
- apoa4.L (apolipoprotein A4 L homeolog): marker via orthology, IEA based on APOA4 (Hsa)
- apoa4.S (apolipoprotein A4 S homeolog): marker via orthology, IEA based on APOA4 (Hsa)
- ctsb.L (cathepsin B L homeolog): marker via orthology, IEA based on CTSB (Hsa)
- ctsb.S (cathepsin B S homeolog): marker via orthology, IEA based on CTSB (Hsa)
- gdnf.L (glial cell derived neurotrophic factor L homeolog): marker via orthology, IEA based on GDNF (Hsa)
- gdnf.S (glial cell derived neurotrophic factor S homeolog): marker via orthology, IEA based on GDNF (Hsa)
- hcrt.L (hypocretin (orexin) neuropeptide precursor L homeolog): marker via orthology, IEA based on HCRT (Hsa)
- hcrt.S (hypocretin (orexin) neuropeptide precursor S homeolog): marker via orthology, IEA based on HCRT (Hsa)
- pmp22.L (peripheral myelin protein 22 L homeolog): implicated via orthology, IEA based on PMP22 (Hsa)
- pmp22.S (peripheral myelin protein 22 S homeolog): implicated via orthology, IEA based on PMP22 (Hsa)
